# Congenital alveolar capillary dysplasia ORPHA:210122

Organism: Homo sapiens
Source: Enrichr library Orphanet Augmented 2021
Set type: genes associated with a disease
Resource: http://www.orphadata.org/

Genes (101):
FBN1 NES POSTN GATA6 GLI2 TMEM47 HTRA1 TWIST2 CAV1 ADAMTSL1 SCARA3 COL5A1 IGFBP5 COL6A2 COL6A1 FKBP10 ANGPTL2 CSPG4 FN1 SRPX2 LAMA4 STARD13 FOXL1 SNAI2 COL5A2
MYOCD TNS2 PHLDB1 LAMB1 WNT5A SLCO2A1 BMPER DDR2 MFAP4 LUM GNG12 JCAD SYDE1 PPIC CPZ BGN PCDH18 PLAT CCN2 HSPB6 ADGRA2 FERMT2 TGFB1I1 LOX TBX3
ADAMTS1 ANTXR1 PRRX1 ADGRL4 C1R KANK2 HOXB5 CCN4 EHD2 GLT8D2 PDGFRA GLIS1 PLSCR4 FLNC FOXF1 LMOD1 SRPX CCN1 CAVIN1 KIRREL1 PARVA FSTL1 COL12A1 SLIT2 EDIL3
TCF21 PMP22 NNMT COL3A1 C1QTNF1 NR2F1 FKBP9 TIMP3 FIBIN RND3 TBX2 VEGFC FOXF2 MMP2 COL4A1 WWTR1 NR2F2 NID2 FOXC2 EDNRA COL1A1 SSTR1 CALD1 MRGPRF C11orf96
COL4A2
